# Timeless-high dcs, Spleen

Organism: Heterocephalus glaber
Source: singleCellBase
Tissue: Spleen

Markers, PMID 31751331 (2):
Clec4c Timeless

Papers: Single-cell transcriptomics of the naked mole-rat reveals unexpected features of mammalian immunity
